Organism: Bos taurus
Source: Gene Ontology annotations
Aspect: molecular function
Evidence codes: IEA electronic annotation

Genes annotated directly (2):
- FDPS (farnesyl diphosphate synthase): enables, IEA
- GGPS1 (geranylgeranyl diphosphate synthase 1): enables, IEA

GO term: dimethylallyltranstransferase activity
Catalysis of the reaction: dimethylallyl diphosphate + isopentenyl diphosphate = (2E)-geranyl diphosphate + diphosphate.
Identifier: GO:0004161
Synonyms: dimethylallyltransferase activity; geranyl diphosphate synthase activity
Parent terms: is a prenyl diphosphate synthase activity
